Organism: Mus musculus
Source: TISSUES (Jensen lab), knowledge channel; confidence from 1 to 5
Aspect: BrendaTissueOBO

Genes annotated directly: confidence 4, UniProtKB-RC (136):
- Dbndd2 (dysbindin domain containing 2)
- Cabp1 (calcium binding protein 1)
- Tifa (TRAF-interacting protein with forkhead-associated domain)
- Rab2b (RAB2B, member RAS oncogene family)
- Mrpl19 (mitochondrial ribosomal protein L19)
- Ccdc9 (coiled-coil domain containing 9)
- Pitpnm1 (phosphatidylinositol transfer protein, membrane-associated 1)
- Adgrl2 (adhesion G protein-coupled receptor L2)
- Xrcc2 (X-ray repair complementing 2)
- Ms4a1 (membrane-spanning 4-domains, subfamily A, member 1)
- Rcvrn (recoverin)
- Gnb5 (guanine nucleotide binding protein (G protein), beta 5)
- Atp6ap1 (ATPase, H+ transporting, lysosomal accessory protein 1)
- Tcaf1 (TRPM8 channel-associated factor 1)
- Supt7l (SPT7-like, STAGA complex gamma subunit)
- Edn2 (endothelin 2)
- Hpca (hippocalcin)
- Gldc (glycine decarboxylase)
- Cpne5 (copine V)
- Ipo11 (importin 11)
- Srxn1 (sulfiredoxin 1 homolog (S. cerevisiae))
- Rit2 (Ras-like without CAAX 2)
- Ankrd33 (ankyrin repeat domain 33)
- Zfp426 (zinc finger protein 426)
- Gpn1 (GPN-loop GTPase 1)
- Eif3h (eukaryotic translation initiation factor 3, subunit H)
- Prox1 (prospero homeobox 1)
- Nr2e3 (nuclear receptor subfamily 2, group E, member 3)
- Trappc4 (trafficking protein particle complex 4)
- Cabp2 (calcium binding protein 2)
- Fgf12 (fibroblast growth factor 12)
- Ube2w (ubiquitin-conjugating enzyme E2W (putative))
- Rab5c (RAB5C, member RAS oncogene family)
- Rpgrip1 (retinitis pigmentosa GTPase regulator interacting protein 1)
- Slc2a3 (solute carrier family 2 (facilitated glucose transporter), member 3)
- Neurod4 (neurogenic differentiation 4)
- Nadk2 (NAD kinase 2, mitochondrial)
- Fktn (fukutin)
- Atp5f1b (ATP synthase F1 subunit beta)
- Rs1 (retinoschisis (X-linked, juvenile) 1 (human))
- Gabrr2 (gamma-aminobutyric acid type A receptor subunit rho 2)
- Fem1b (fem 1 homolog b)
- Trim3 (tripartite motif-containing 3)
- Morf4l1 (mortality factor 4 like 1)
- Rabgef1 (RAB guanine nucleotide exchange factor (GEF) 1)
- Megf8 (multiple EGF-like-domains 8)
- Ca14 (carbonic anhydrase 14)
- Pde6a (phosphodiesterase 6A, cGMP-specific, rod, alpha)
- Gabrg2 (gamma-aminobutyric acid type A receptor, subunit gamma 2)
- Pcdh15 (protocadherin 15)
- Sulf1 (sulfatase 1)
- Sfrp5 (secreted frizzled-related sequence protein 5)
- Slc6a6 (solute carrier family 6 (neurotransmitter transporter, taurine), member 6)
- Opn4 (opsin 4 (melanopsin))
- Clstn3 (calsyntenin 3)
- Picalm (phosphatidylinositol binding clathrin assembly protein)
- Bclaf1 (BCL2-associated transcription factor 1)
- Ubqln1 (ubiquilin 1)
- Acsl6 (acyl-CoA synthetase long-chain family member 6)
- Gabrr1 (gamma-aminobutyric acid type A receptor subunit rho 1)
- Fubp1 (far upstream element (FUSE) binding protein 1)
- Cabp4 (calcium binding protein 4)
- Nyx (nyctalopin)
- Pou4f2 (POU domain, class 4, transcription factor 2)
- Pde6b (phosphodiesterase 6B, cGMP, rod receptor, beta polypeptide)
- Rrh (retinal pigment epithelium derived rhodopsin homolog)
- Hsp90aa1 (heat shock protein 90, alpha (cytosolic), class A member 1)
- Akt2 (Akt serine/threonine kinase 2)
- Pde6g (phosphodiesterase 6G, cGMP-specific, rod, gamma)
- Neto1 (neuropilin (NRP) and tolloid (TLL)-like 1)
- Lrrc3b (leucine rich repeat containing 3B)
- Sec23a (SEC23 homolog A, COPII coat complex component)
- Rtn2 (reticulon 2 (Z-band associated protein))
- Abcg4 (ATP binding cassette subfamily G member 4)
- Snapin (SNAP-associated protein)
- Olfm3 (olfactomedin 3)
- Cnot3 (CCR4-NOT transcription complex, subunit 3)
- Anapc4 (anaphase promoting complex subunit 4)
- Shisa5 (shisa family member 5)
- Mettl6 (methyltransferase 6, methylcytidine)
- Grtp1 (GH regulated TBC protein 1)
- Rit1 (Ras-like without CAAX 1)
- Rfk (riboflavin kinase)
- Rnf170 (ring finger protein 170)
- Paqr4 (progestin and adipoQ receptor family member IV)
- Atp1b2 (ATPase, Na+/K+ transporting, beta 2 polypeptide)
- Tmem17 (transmembrane protein 17)
- Cnga1 (cyclic nucleotide gated channel alpha 1)
- Trim26 (tripartite motif-containing 26)
- Bmpr1a (bone morphogenetic protein receptor, type 1A)
- Bsg (basigin)
- Plekhb1 (pleckstrin homology domain containing B1)
- Syncrip (synaptotagmin binding, cytoplasmic RNA interacting protein)
- Ap2a1 (adaptor-related protein complex 2, alpha 1 subunit)
- Slc25a40 (solute carrier family 25, member 40)
- Scamp5 (secretory carrier membrane protein 5)
- Cdk17 (cyclin dependent kinase 17)
- Nrl
- Sgip1 (SH3-domain GRB2-like (endophilin) interacting protein 1)
- Aplp1 (amyloid beta precursor like protein 1)
- Rp1 (retinitis pigmentosa 1 (human))
- Arr3 (arrestin 3, retinal)
- Dhrs3 (dehydrogenase/reductase 3)
- Ascc1 (activating signal cointegrator 1 complex subunit 1)
- Vax2 (ventral anterior homeobox 2)
- Opn1sw (opsin 1 (cone pigments), short-wave-sensitive (color blindness, tritan))
- Trim32 (tripartite motif-containing 32)
- Scai (suppressor of cancer cell invasion)
- Unc119 (unc-119 lipid binding chaperone)
- Kcne5 (potassium voltage-gated channel subfamily E regulatory subunit 5)
- Pts (6-pyruvoyl-tetrahydropterin synthase)
- Camk1g (calcium/calmodulin-dependent protein kinase I gamma)
- Rgr (retinal G protein coupled receptor)
- Rdh12 (retinol dehydrogenase 12)
- Cabp5 (calcium binding protein 5)
- Pex3 (peroxisomal biogenesis factor 3)
- Crx (cone-rod homeobox)
- Mpp3 (membrane protein, palmitoylated 3 (MAGUK p55 subfamily member 3))
- Eno2 (enolase 2, gamma neuronal)
- Plp1 (proteolipid protein (myelin) 1)
- Eif2s3y (eukaryotic translation initiation factor 2, subunit 3, structural gene Y-linked)
- Gtf2h3 (general transcription factor IIH, polypeptide 3)
- Zfp24 (zinc finger protein 24)
- Rgs16 (regulator of G-protein signaling 16)
- Tubb3 (tubulin, beta 3 class III)
- Tspyl4 (TSPY-like 4)
- Mia3 (MIA SH3 domain ER export factor 3)
- Tubg2 (tubulin, gamma 2)
- Uchl1 (ubiquitin carboxy-terminal hydrolase L1)
- Steep1 (STING1 ER exit protein 1)
- Rp1l1 (retinitis pigmentosa 1 homolog like 1)
- Faim2 (Fas apoptotic inhibitory molecule 2)
- Dzip3 (DAZ interacting protein 3, zinc finger)
- Ncoa5 (nuclear receptor coactivator 5)
- Ache (acetylcholinesterase)
- Kcnip4 (Kv channel interacting protein 4)

Term: retina
The sensory membrane that lines the eye, is composed of several layers including one containing the rods and cones, and functions as the immediate instrument of vision by receiving the image formed by the lens and converting it into chemical and nervous signals which reach the brain by way of the optic nerve.
Identifier: BTO:0001175
Parent terms: part of eye
